Gene set: LEUCOVORIN CALCIUM
Species: Homo sapiens
Database: Harmonizome dataset DGIdb Drug Targets 2026
Link: https://dgidb.org/results?searchType=drug&searchTerms=LEUCOVORIN CALCIUM
Set type: drug
Association: protein-drug associations by data aggregation and curation
Measurement: association by data aggregation

Genes (37):
UMPS, RUNX3, RGS5, FASTKD3, KLC1, ABCG1, SHMT1, XRCC3, MTRR, CSPG4, DPYD, RALBP1, SLC19A1, SELE, ABCC5, GATA3, MSH6, SLC46A1, ABCC2, EPCAM, NOS3, ABCC4, ABCG2, TYMS, ABCC1,
BAX, DHFR, HLA-DRB1, MAP2K1, ATM, BRAF, NRAS, PTEN, FGFR2, PDGFRB, PIK3CA, EGFR
